microRNA set: GUCACUC
Species: Rattus norvegicus
Database: miEAA, miRBase Seed family mature

microRNAs (1):
- rno-miR-668
